Set: Breast - Mammary Tissue Male 40-49
Species: Homo sapiens
Database: Enrichr library GTEx Tissues V8 2023
Set type: genes expressed above or below average in a tissue or tissue sample
Resource: https://gtexportal.org/home/

Up-regulated or higher (65):
- IGF1 (insulin like growth factor 1)
- TACR1 (tachykinin receptor 1)
- CD36 (CD36 molecule (CD36 blood group))
- CIDEC (cell death inducing DFFA like effector c)
- ADGRL4 (adhesion G protein-coupled receptor L4)
- SCGB2A2 (secretoglobin family 2A member 2)
- TMEM132C (transmembrane protein 132C)
- TIMP4 (TIMP metallopeptidase inhibitor 4)
- ADAMTS3 (ADAM metallopeptidase with thrombospondin type 1 motif 3)
- AQP7 (aquaporin 7)
- MMRN2 (multimerin 2)
- PEMT (phosphatidylethanolamine N-methyltransferase)
- TRPS1 (transcriptional repressor GATA binding 1)
- APOL4 (apolipoprotein L4)
- CLDN5 (claudin 5)
- ANGPT4 (angiopoietin 4)
- TFAP2B (transcription factor AP-2 beta)
- GPR146 (G protein-coupled receptor 146)
- ZNF366 (zinc finger protein 366)
- USHBP1 (USH1 protein network component harmonin binding protein 1)
- SCGB1D2 (secretoglobin family 1D member 2)
- S1PR1 (sphingosine-1-phosphate receptor 1)
- NLRP8 (NLR family pyrin domain containing 8)
- ADCY4 (adenylate cyclase 4)
- GLRA3 (glycine receptor alpha 3)
- MDFI (MyoD family inhibitor)
- LIPE (lipase E, hormone sensitive type)
- FAM124B (family with sequence similarity 124 member B)
- RAMP2 (receptor activity modifying protein 2)
- PLIN1 (perilipin 1)
- PI15 (peptidase inhibitor 15)
- NOSTRIN (nitric oxide synthase trafficking)
- CYYR1 (cysteine and tyrosine rich 1)
- HCAR1 (hydroxycarboxylic acid receptor 1)
- GPIHBP1 (glycosylphosphatidylinositol anchored high density lipoprotein binding protein 1)
- RBP7 (retinol binding protein 7)
- FABP4 (fatty acid binding protein 4)
- SELP (selectin P)
- CD300LG (CD300 molecule like family member g)
- ADRB2 (adrenoceptor beta 2)
- ANKRD30A (ankyrin repeat domain 30A)
- NPY2R (neuropeptide Y receptor Y2)
- PNPLA2 (patatin like domain 2, triacylglycerol lipase)
- ALX4 (ALX homeobox 4)
- ARHGAP40 (Rho GTPase activating protein 40)
- AVPR2 (arginine vasopressin receptor 2)
- SOX17 (SRY-box transcription factor 17)
- INHBB (inhibin subunit beta B)
- HSPA12B (heat shock protein family A (Hsp70) member 12B)
- SPAAR (small regulatory polypeptide of amino acid response)
- PTHLH (parathyroid hormone like hormone)
- TMEM26 (transmembrane protein 26)
- GSC (goosecoid homeobox)
- SEMA3G (semaphorin 3G)
- FGF10 (fibroblast growth factor 10)
- VTCN1 (V-set domain containing T cell activation inhibitor 1)
- NOTCH4 (notch receptor 4)
- PPARG (peroxisome proliferator activated receptor gamma)
- TNN (tenascin N)
- MEOX1 (mesenchyme homeobox 1)
- HEBP2 (heme binding protein 2)
- SLC19A3 (solute carrier family 19 member 3)
- ARHGEF15 (Rho guanine nucleotide exchange factor 15)
- BTNL9 (butyrophilin like 9)
- PROKR1 (prokineticin receptor 1)
